Organism: Homo sapiens
Source: Enrichr library lncHUB lncRNA Co-Expression
Set type: genes whose expression correlates most with the named gene across public RNA-seq samples
Resource: https://amp.pharm.mssm.edu/lnchub/

Genes (100):
ACAP1, ACSF3, ARHGAP25, ARHGAP30, ARHGAP9, BATF, BLK, BORCS8-MEF2B, BTK, CAMP, CARMIL2, CBFA2T3, CD19, CD22, CD27, CD37, CD48, CD72, CD79A, CD79B, CD83, CLECL1, CNR2, CORO1A, CORO1B,
DNAJC5B, DTX1, EBI3, ELL3, ERFL, FCRL2, FCRL3, FERMT3, GCSAM, GMFG, GPR18, GPSM3, GRAP, GRAPL, HCLS1, HCST, HLA-DOB, HMHB1, ICAM3, IFNW1, IKZF1, IL16, IL21R, IL40, IRF8,
IZUMO4, KBTBD8, KLHL6, LIMD2, LPXN, LTA, LTB, LY9, LYL1, MAP4K1, MEF2B, MFNG, MS4A1, NCF1, NLRP11, NLRP4, P2RX5, PAX5, POU2AF1, POU2F2, PTPN7, PTPRCAP, PVRIG, RAC2, RASAL3,
RCSD1, RHOH, SASH3, SEPTIN1, SHISA8, SHISAL2A, SIT1, SLAMF6, SNX20, SP140, SPMIP7, STAG3, TBC1D10C, TIPE2, TLR10, TLR9, TMEM131L, TNFRSF13C, TNFRSF17, TRAF3IP3, VAV1, VPREB3, WAS, WDFY4, ZC3H12D

Gene list: ITPKB-IT1
